Organism: Danio rerio
Source: Gene Ontology annotations
Aspect: biological process
Evidence codes: IDA direct assay

Genes annotated directly (3):
- mxa (myxovirus (influenza) resistance A): acts upstream of or within, IDA PMID:16007375; IDA PMID:17400579
- ifnphi1 (interferon phi 1): acts upstream of or within, IDA PMID:16007375; IDA PMID:17400579
- il1b (interleukin 1, beta): acts upstream of or within, IDA PMID:17400579

GO term: response to arsenic-containing substance
Any process that results in a change in state or activity of a cell or an organism (in terms of movement, secretion, enzyme production, gene expression, etc.) as a result of an arsenic stimulus from compounds containing arsenic, including arsenates, arsenites, and arsenides.
Identifier: GO:0046685
Synonyms: response to arsenic
Parent terms: is a response to chemical
